Organism: Homo sapiens
Source: miEAA, NPInter mature

microRNAs (9):
hsa-miR-1183, hsa-miR-20b-3p, hsa-miR-26b-3p, hsa-miR-30b-3p, hsa-miR-3138, hsa-miR-34a-3p, hsa-miR-455-3p, hsa-miR-486-3p, hsa-miR-550a-5p

microRNA set: ACSL6
